# regulation of isotype switching

Organism: Homo sapiens
Source: Gene Ontology annotations
Aspect: biological process
Evidence codes: IEA electronic annotation; ISS sequence or structural similarity; NAS non-traceable author statement; TAS traceable author statement

Any process that modulates the frequency, rate or extent of isotype switching.

Genes annotated directly (3):
- IL10 (interleukin 10): involved in, NAS PMID:8228801
- IL4 (interleukin 4): involved in, TAS PMID:11418631
- SUPT6H (SPT6 homolog, histone chaperone and transcription elongation factor): involved in, ISS; IEA

Further genes annotated to more specific terms (20):
- CLCF1 (cardiotrophin like cytokine factor 1)
- HMCES (5-hydroxymethylcytosine binding, ES cell specific)
- KMT5B (lysine methyltransferase 5B)
- KMT5C (lysine methyltransferase 5C)
- MAD2L2 (mitotic arrest deficient 2 like 2)
- MLH1 (mutL homolog 1)
- MSH2 (mutS homolog 2)
- PARP3 (poly(ADP-ribose) polymerase family member 3)
- PAXIP1 (PAX interacting protein 1)
- PMS2 (PMS1 homolog 2, mismatch repair system component)
- RIF1 (replication timing regulatory factor 1)
- SHLD1 (shieldin complex subunit 1)
- SHLD2 (shieldin complex subunit 2)
- SHLD3 (shieldin complex subunit 3)
- SLC15A4 (solute carrier family 15 member 4)
- TFRC (transferrin receptor)
- TGFB1 (transforming growth factor beta 1)
- TNFSF13 (TNF superfamily member 13)
- TNFSF4 (TNF superfamily member 4)
- TP53BP1 (tumor protein p53 binding protein 1)

Identifier: GO:0045191
Synonyms: regulation of class switch recombination; regulation of class switching; regulation of isotype switch recombination
Parent terms: is a regulation of DNA recombination; is a regulation of immunoglobulin production; is a regulation of immunoglobulin mediated immune response; is a regulation of B cell activation
Regulates: regulates isotype switching
Child terms with annotated genes: negative regulation of isotype switching (1); positive regulation of isotype switching (19); regulation of isotype switching to IgE isotypes (3); regulation of isotype switching to IgA isotypes (5); regulation of isotype switching to IgG isotypes (6)
